Gene list: spliceosomal complex assembly
Species: Homo sapiens
Database: Harmonizome dataset GO Biological Process Annotations 2015
Description: The aggregation, arrangement and bonding together of a spliceosomal complex, a ribonucleoprotein apparatus that catalyzes nuclear mRNA splicing via transesterification reactions. (Gene Ontology, GO_0000245)
Link: http://amigo.geneontology.org/amigo/term/GO:0000245
Set type: biological process

Genes (21):
DDX39B, SNRPE, SNRPG, TXNL4A, CRNKL1, TXNL4B, GEMIN6, SMNDC1, USP39, GCFC2, SNRPD2, SNRPD1, PRPF6, GEMIN2, SCAF11, ZRSR2, DDX1, SRPK2, SF1, PRPF19, RBM5
